GO term: mismatch base pair DNA N-glycosylase activity
Species: Sus scrofa
Database: Gene Ontology annotations
Description: Catalysis of the removal of single bases present in mismatches by the cleavage the N-C1' glycosidic bond between the target damaged DNA base and the deoxyribose sugar. The reaction releases a free base and leaves an apurinic/apyrimidinic (AP) site.
Identifier: GO:0000700
Parent terms: is a DNA N-glycosylase activity
Child terms with annotated genes: purine-specific mismatch base pair DNA N-glycosylase activity (1); pyrimidine-specific mismatch base pair DNA N-glycosylase activity (2)
Aspect: molecular function
Evidence codes: IEA electronic annotation

Genes annotated directly (1):
- TDG (thymine DNA glycosylase): enables, IEA

Further genes annotated to more specific terms (2):
- MUTYH (mutY DNA glycosylase)
- MBD4 (methyl-CpG binding domain 4, DNA glycosylase)
